GO term: negative regulation of CD8-positive, alpha-beta T cell activation
Species: Sus scrofa
Database: Gene Ontology annotations
Description: Any process that stops, prevents or reduces the frequency, rate or extent of CD8-positive, alpha-beta T cell activation.
Identifier: GO:2001186
Parent terms: is a negative regulation of alpha-beta T cell activation; is a regulation of CD8-positive, alpha-beta T cell activation
Regulates: negatively regulates CD8-positive, alpha-beta T cell activation
Child terms with annotated genes: negative regulation of CD8-positive, alpha-beta T cell differentiation (1)
Aspect: biological process
Evidence codes: IEA electronic annotation

Genes annotated directly (3):
- CD274 (CD274 molecule): involved in, IEA
- DAPL1 (death associated protein like 1): involved in, IEA
- HFE (homeostatic iron regulator): involved in, IEA

Further genes annotated to more specific terms (1):
ZBTB7B
